Gene list: UM-UC-3
Species: Homo sapiens
Database: Harmonizome dataset COSMIC Cell Line Gene Mutation Profiles
Set type: cell line
Association: gene-cell line associations by mutation of gene in cell line
Measurement: gene mutation by data aggregation

Genes (450):
ABCA13, ABCA7, ABCG4, ABHD17A, ABI1, ACP4, ACSS3, ACTB, ADAMTS14, ADAMTSL1, ADGRV1, AFM, AGA, AHI1, AHNAK, AIM2, ALOX15, ALPK3, AMDHD2, AMHR2, ANK1, ANK2, ANK3, ANKK1, ANKRD35,
ANKRD36C, ANXA2, AP4B1, APC2, ARHGAP20, ARHGAP31, ARHGAP9, ARHGEF11, ARHGEF5, ASXL2, ATAD3A, ATG2A, ATM, ATOH1, ATP13A5, ATP2B3, ATP6AP1, ATP6V0E2, ATRNL1, AUP1, AURKA, BAG4, BBS1, BIVM, BMAL1,
BMP7, BTNL8, C2CD4A, CABIN1, CALCOCO1, CAMP, CAPN13, CASP2, CCAR2, CCDC169, CCDC81, CCNE1, CCNF, CD9, CDC34, CDC50A, CDH1, CDK10, CELSR3, CER1, CERS2, CES5A, CFAP43, CFAP46, CFHR5,
CGRRF1, CHD6, CHD7, CHMP1A, CHP2, CIAO3, CILP2, CIT, CLMN, CNGA4, CNOT12, CNST, CNTN4, CNTN5, COL12A1, COL28A1, COL4A2, COL4A3, COL4A4, COPB1, COQ6, CRYBB2, CSMD3, CTC1, CTNNB1,
CYP3A4, CYP4F8, DACH1, DAGLA, DCC, DCHS2, DDX53, DENND2B, DENND2C, DGAT2L6, DHX32, DICER1, DMAC2, DNAH10, DNAH17, DNAH6, DNAJB13, DNAJB6, DPPA3, DROSHA, DSG1, DTNA, EBPL, EDA, EEPD1,
EFCAB14, EFCAB7, EFCAB8, EFHC1, EGR3, ELAVL1, ELF2, ELK4, ELMO3, EMILIN2, ENTPD6, EPB41L3, EPB41L4A, EPHB3, ERBB3, EXOSC10, F8, FAM135B, FARP1, FARS2, FBL, FBXW9, FCGBP, FCRL4, FLG,
FMN2, FMO6P, FSCN3, FSHR, FTH1P19, GABRA2, GANAB, GAS2L3, GBP5, GHRL, GLIS3, GOLGA3, GOLGA6B, GOLGA8A, GOLGA8B, GOLIM4, GPNMB, GPR17, GPR45, GRID1, GRM1, GSG1L, H2BC14, H4C5, HACD4,
HDAC4, HIVEP2, HK1, HMCN1, HOXA3, HPS1, HSD17B2, HYDIN, IFT74, IGF2R, IGFBP6, IL17RC, IL19, IL1RAP, IL33R, ILDR1, INSYN2B, IQCB1, IQSEC3, IRX1, ITGAX, JARID2, JUNB, KCNK1, KCNQ3,
KDM4D, KDM6A, KIF1A, KIF21A, KIFC2, KLHL32, KLHL40, KMT2D, KRAS, KRT5, KRTAP9-3, LACTB, LARS2, LAT, LCP1, LILRA1, LINGO2, LIPK, LMO7, LMOD1, LRP1, LRP5, LRRC4C, LYVE1, MAP3K11,
MAP4K1, MAPK10, MARF1, MAZ, MCM4, MDN1, MED24, MED29, METTL21A, MGAM, MMD2, MMRN2, MMS22L, MSH3, MTSS2, MUC16, MUC17, MUC4, MUTYH, MVB12A, MXRA5, MYLK, MYO1D, MYO1G, MYO5B,
MYOCD, NADK, NAGLU, NBEAL2, NBPF9, NCF2, NCKAP1, NEXMIF, NGF, NME2P1, NOP53, NOTCH4, NPEPL1, NPHP3, NSD1, NSUN5P2, NUP210, OBSCN, OMD, OR2T33, OR52R1, OR5L2, OR5P3, OR6C2, OXR1,
PAICS, PAK5, PAPPA, PCDHGB6, PDE5A, PFKFB2, PHKA1, PHLDB3, PHYHIP, PIAS3, PKD1, PKD1L2, PLA2G5, PLA2R1, PLCG1, PLCXD2, PLEKHA4, PLIN2, PLPP7, PNMA2, POTEM, PPM1A, PPP1R15A, PPP2R2B, PPP3CA,
PRG4, PROZ, PRPF31, PRRC2C, PSME1, PTCH2, PTPRM, RAC1, RAI1, RALGAPA2, RANBP3, RB1CC1, RBFOX3, RC3H1, RGS6, RHOH, RHOT1, RIC8A, RINT1, RNASEH1, RNF213, RNF4, RPGRIP1L, RPUSD1, RRAGD,
RTF1, SBK1, SCN8A, SCNN1B, SCRIB, SERHL2, SERPINA11, SFT2D2, SGIP1, SH3TC2, SHLD2, SIDT1, SIPA1L1, SLC12A6, SLC13A5, SLC26A2, SLC34A3, SLC35F2, SLC3A2, SLC4A11, SLC4A2, SLC6A17, SLIT2, SLX4, SMARCA2,
SMARCA4, SMPD3, SND1, SNX18, SP6, SPATA16, SPG11, SPOCK2, SPRYD4, SPTAN1, SPTB, SRL, SRSF5, SSBP2, STAB2, STAC3, STAG1, STAG2, STEAP3, STXBP5L, SYBU, SYNE1, SYNE2, SYNJ2, SYNPO2,
SYTL2, TAOK2, TAS1R2, TBC1D15, TBC1D22A, TBCK, TECTA, TGFBRAP1, TGM3, THSD7B, TIMP4, TMC2, TMCC1, TMEM132E, TMEM185A, TNF, TNN, TNR, TP53, TRA2B, TRAPPC8, TRDN, TRH, TRIM16, TRIM23,
TRIM35, TRMT44, TRPC5, TRPC7, TRRAP, TSEN34, TSHZ2, TTC22, TTC4, TTN, TUBA1A, UBASH3B, UBC, UBE2NL, UBQLN3, UNC5D, UNC79, USH2A, UTRN, VPS13C, VWF, WDFY4, WDR25, WDR91, XKR4,
XYLB, YLPM1, ZC3H11A, ZCCHC8, ZFHX3, ZNF100, ZNF180, ZNF25, ZNF252P, ZNF263, ZNF273, ZNF304, ZNF318, ZNF333, ZNF407, ZNF470, ZNF490, ZNF599, ZNF611, ZNF787, ZNF829, ZNF831, ZNF99, ZPBP, ZWILCH
